uracil catabolic process
Bos taurus, Gene Ontology annotations

The chemical reactions and pathways resulting in the breakdown of uracil, 2,4-dioxopyrimidine, one of the pyrimidine bases occurring in RNA, but not in DNA.

Identifier: GO:0006212
Synonyms: uracil breakdown; uracil catabolism; uracil degradation
Parent terms: is a pyrimidine nucleobase catabolic process; is a uracil metabolic process
Aspect: biological process
Evidence codes: IBA biological aspect of ancestor; IEA electronic annotation; ISS sequence or structural similarity

Genes annotated directly (1):
- DPYD (dihydropyrimidine dehydrogenase): involved in, IBA; IEA; ISS
